SLC5A7 (Homo sapiens): relations recorded in MSigDB transcription factor motif sets

SLC5A7 has its expression controlled by HNF1A; HSF2; REPIN1.